Organism: Homo sapiens
Source: miEAA, GO Annotations indirect mature

microRNAs (71):
- hsa-let-7b-5p
- hsa-miR-1-3p
- hsa-miR-1249-5p
- hsa-miR-129-1-3p
- hsa-miR-129-2-3p
- hsa-miR-132-5p
- hsa-miR-149-3p
- hsa-miR-15b-3p
- hsa-miR-221-3p
- hsa-miR-2681-3p
- hsa-miR-3065-3p
- hsa-miR-3150b-3p
- hsa-miR-3154
- hsa-miR-3179
- hsa-miR-3180-5p
- hsa-miR-335-3p
- hsa-miR-3689d
- hsa-miR-375-3p
- hsa-miR-376a-3p
- hsa-miR-376b-3p
- hsa-miR-378a-3p
- hsa-miR-382-3p
- hsa-miR-3913-3p
- hsa-miR-4434
- hsa-miR-4510
- hsa-miR-4516
- hsa-miR-4685-5p
- hsa-miR-4688
- hsa-miR-4689
- hsa-miR-4710
- hsa-miR-4716-3p
- hsa-miR-4723-5p
- hsa-miR-4728-5p
- hsa-miR-4784
- hsa-miR-5187-3p
- hsa-miR-5189-5p
- hsa-miR-520a-5p
- hsa-miR-525-5p
- hsa-miR-5698
- hsa-miR-5703
- hsa-miR-6127
- hsa-miR-6129
- hsa-miR-6130
- hsa-miR-6133
- hsa-miR-6134
- hsa-miR-615-5p
- hsa-miR-627-3p
- hsa-miR-6731-5p
- hsa-miR-6743-5p
- hsa-miR-6760-5p
- hsa-miR-6770-5p
- hsa-miR-6785-5p
- hsa-miR-6794-5p
- hsa-miR-6797-5p
- hsa-miR-6798-5p
- hsa-miR-6825-5p
- hsa-miR-6837-5p
- hsa-miR-6851-5p
- hsa-miR-6858-5p
- hsa-miR-6870-5p
- hsa-miR-6883-5p
- hsa-miR-6886-3p
- hsa-miR-6890-5p
- hsa-miR-7106-5p
- hsa-miR-7111-5p
- hsa-miR-7113-5p
- hsa-miR-765
- hsa-miR-7704
- hsa-miR-7855-5p
- hsa-miR-8085
- hsa-miR-92a-3p

microRNA set: positive regulation of inhibitory postsynaptic potential (GO:0097151)
